# endoplasmic reticulum exit site

Organism: Canis lupus familiaris
Source: Gene Ontology annotations
Aspect: cellular component
Evidence codes: IBA biological aspect of ancestor; IEA electronic annotation

An endoplasmic reticulum part at which COPII-coated vesicles are produced.

Genes annotated directly (4):
- SAR1B (secretion associated Ras related GTPase 1B): is active in, IBA; IEA
- PREB (prolactin regulatory element binding): is active in, IEA
- SURF4 (surfeit 4): is active in, IEA
- SAR1A (secretion associated Ras related GTPase 1A): is active in, IBA; IEA

Genes annotated directly: located in, IEA (7):
SEC31A, PLPP3, SEC24C, APOB, SEC23A, YIPF5, LRRK2

Genes annotated directly: is active in, IBA | located in, IEA (11):
- A0A8I3QS10
- MIA2 (MIA SH3 domain ER export factor 2)
- MIA3 (MIA SH3 domain ER export factor 3)
- SEC16A (SEC16 homolog A, endoplasmic reticulum export factor)
- SEC16B (SEC16 homolog B, endoplasmic reticulum export factor)
- SEC23B (SEC23 homolog B, COPII coat complex component)
- SEC24A (SEC24 homolog A, COPII coat complex component)
- SEC24B (SEC24 homolog B, COPII coat complex component)
- SEC24D (SEC24 homolog D, COPII coat complex component)
- SEC31B (SEC31 homolog B, COPII coat complex component)
- TFG (trafficking from ER to golgi regulator)

Identifier: GO:0070971
Synonyms: ER exit site; transitional ER
Parent terms: is a cellular anatomical structure; part of endoplasmic reticulum
